Organism: Homo sapiens
Source: miEAA, GO Annotations indirect mature

microRNAs (336):
hsa-miR-922, hsa-miR-4301, hsa-miR-3912-3p, hsa-miR-6817-3p, hsa-miR-21-5p, hsa-miR-4763-3p, hsa-miR-4492, hsa-miR-6730-3p, hsa-miR-424-5p, hsa-miR-3609, hsa-miR-1909-3p, hsa-miR-525-5p, hsa-miR-3160-5p, hsa-miR-4267, hsa-miR-6883-3p, hsa-miR-6855-5p, hsa-miR-548ap-5p, hsa-miR-3156-3p, hsa-miR-548j-5p, hsa-miR-583, hsa-miR-4787-5p, hsa-miR-4773, hsa-miR-548d-5p, hsa-miR-548am-3p, hsa-miR-23b-3p,
hsa-miR-1322, hsa-miR-1293, hsa-miR-4490, hsa-miR-140-3p, hsa-miR-324-5p, hsa-miR-875-3p, hsa-miR-27a-3p, hsa-miR-4665-5p, hsa-miR-4323, hsa-miR-548a-5p, hsa-miR-4643, hsa-miR-4796-3p, hsa-miR-362-3p, hsa-miR-548c-5p, hsa-miR-6836-5p, hsa-miR-185-5p, hsa-miR-520a-5p, hsa-miR-6749-3p, hsa-miR-548ae-3p, hsa-miR-185-3p, hsa-miR-559, hsa-miR-6873-3p, hsa-miR-4300, hsa-miR-503-5p, hsa-miR-590-3p,
hsa-let-7a-5p, hsa-miR-6824-5p, hsa-miR-1302, hsa-miR-3916, hsa-miR-6722-3p, hsa-miR-548ah-5p, hsa-miR-6822-3p, hsa-miR-548w, hsa-miR-3194-3p, hsa-miR-548ah-3p, hsa-miR-6777-3p, hsa-miR-5192, hsa-miR-548au-5p, hsa-miR-26b-5p, hsa-miR-7852-3p, hsa-miR-519d-5p, hsa-miR-127-5p, hsa-miR-3614-3p, hsa-miR-126-3p, hsa-miR-567, hsa-miR-4735-5p, hsa-miR-4441, hsa-miR-1199-5p, hsa-miR-3184-3p, hsa-miR-17-5p,
hsa-miR-548i, hsa-miR-6733-5p, hsa-miR-7109-5p, hsa-miR-7847-3p, hsa-miR-193b-3p, hsa-miR-607, hsa-miR-6789-5p, hsa-miR-4483, hsa-miR-3667-3p, hsa-miR-6849-5p, hsa-miR-1470, hsa-miR-3646, hsa-miR-4697-5p, hsa-miR-5581-5p, hsa-miR-4447, hsa-miR-4303, hsa-miR-4789-3p, hsa-miR-6128, hsa-miR-483-3p, hsa-miR-4450, hsa-miR-548aq-5p, hsa-miR-3192-5p, hsa-miR-888-3p, hsa-miR-223-5p, hsa-miR-6807-5p,
hsa-miR-1179, hsa-miR-4727-3p, hsa-miR-3180-5p, hsa-miR-375-3p, hsa-let-7c-5p, hsa-miR-670-3p, hsa-miR-128-3p, hsa-miR-6804-5p, hsa-miR-4775, hsa-miR-548v, hsa-miR-4306, hsa-miR-5682, hsa-miR-6134, hsa-miR-8084, hsa-miR-3691-3p, hsa-miR-4688, hsa-miR-519d-3p, hsa-miR-4768-5p, hsa-miR-8065, hsa-miR-320a-3p, hsa-miR-3153, hsa-miR-548as-3p, hsa-miR-6751-3p, hsa-miR-1234-3p, hsa-miR-889-3p,
hsa-miR-6770-3p, hsa-miR-4667-3p, hsa-miR-6792-3p, hsa-miR-585-5p, hsa-miR-6851-5p, hsa-miR-6876-5p, hsa-miR-100-5p, hsa-miR-106b-5p, hsa-miR-8089, hsa-miR-548b-5p, hsa-miR-2277-3p, hsa-miR-3941, hsa-miR-4298, hsa-miR-2116-3p, hsa-miR-187-5p, hsa-miR-215-5p, hsa-miR-6848-5p, hsa-miR-495-5p, hsa-miR-7111-5p, hsa-miR-103a-3p, hsa-miR-4766-5p, hsa-miR-486-3p, hsa-miR-1277-5p, hsa-miR-2467-3p, hsa-miR-548j-3p,
hsa-miR-548x-3p, hsa-miR-3170, hsa-miR-5699-5p, hsa-miR-6739-5p, hsa-miR-6754-5p, hsa-miR-4292, hsa-miR-5685, hsa-miR-504-5p, hsa-miR-6890-5p, hsa-miR-454-5p, hsa-miR-4472, hsa-miR-200c-3p, hsa-miR-5582-3p, hsa-miR-20a-5p, hsa-miR-193b-5p, hsa-miR-429, hsa-miR-1275, hsa-miR-2681-5p, hsa-miR-548ab, hsa-miR-7107-5p, hsa-miR-5689, hsa-miR-3161, hsa-miR-6085, hsa-miR-6867-5p, hsa-miR-532-3p,
hsa-miR-3616-5p, hsa-miR-92a-1-5p, hsa-miR-548am-5p, hsa-miR-3914, hsa-miR-16-5p, hsa-miR-613, hsa-miR-4511, hsa-miR-5003-3p, hsa-miR-4525, hsa-let-7d-5p, hsa-miR-6858-3p, hsa-miR-3689d, hsa-miR-497-3p, hsa-miR-4683, hsa-miR-920, hsa-miR-548ak, hsa-miR-526b-3p, hsa-miR-412-3p, hsa-miR-1207-5p, hsa-miR-513a-5p, hsa-miR-6833-3p, hsa-miR-5585-3p, hsa-miR-625-5p, hsa-miR-192-5p, hsa-miR-6751-5p,
hsa-miR-548aq-3p, hsa-miR-451a, hsa-miR-27b-3p, hsa-miR-3681-5p, hsa-miR-200b-3p, hsa-miR-216a-3p, hsa-miR-7161-3p, hsa-miR-615-3p, hsa-miR-6838-5p, hsa-miR-605-5p, hsa-miR-5196-3p, hsa-miR-4774-5p, hsa-miR-7110-3p, hsa-miR-1304-3p, hsa-miR-6859-5p, hsa-miR-6813-5p, hsa-miR-548ar-5p, hsa-miR-3681-3p, hsa-miR-5698, hsa-miR-6515-3p, hsa-miR-5591-5p, hsa-miR-573, hsa-miR-1265, hsa-miR-3924, hsa-miR-4462,
hsa-miR-6083, hsa-miR-195-5p, hsa-miR-5089-3p, hsa-miR-190a-3p, hsa-miR-4257, hsa-miR-548aj-3p, hsa-miR-8485, hsa-miR-378a-3p, hsa-miR-1270, hsa-miR-15a-5p, hsa-miR-6743-5p, hsa-miR-222-3p, hsa-miR-20b-5p, hsa-miR-8057, hsa-miR-548ad-5p, hsa-miR-8063, hsa-miR-4795-5p, hsa-miR-4672, hsa-miR-744-5p, hsa-miR-92a-3p, hsa-miR-221-3p, hsa-miR-6721-5p, hsa-miR-4469, hsa-miR-548y, hsa-miR-501-5p,
hsa-miR-6870-5p, hsa-miR-3668, hsa-miR-1252-3p, hsa-miR-6726-5p, hsa-miR-122-5p, hsa-miR-491-5p, hsa-miR-205-5p, hsa-miR-122b-5p, hsa-miR-374b-3p, hsa-miR-1299, hsa-miR-548o-5p, hsa-miR-92a-2-5p, hsa-miR-1296-5p, hsa-miR-6791-5p, hsa-miR-4769-3p, hsa-miR-603, hsa-miR-4698, hsa-miR-548b-3p, hsa-miR-548as-5p, hsa-miR-3620-3p, hsa-miR-6792-5p, hsa-miR-4762-3p, hsa-miR-6887-3p, hsa-miR-155-5p, hsa-miR-6090,
hsa-miR-15b-5p, hsa-miR-5010-5p, hsa-miR-620, hsa-miR-297, hsa-miR-484, hsa-miR-6868-3p, hsa-miR-4729, hsa-miR-548ae-5p, hsa-miR-4278, hsa-miR-4691-5p, hsa-miR-466, hsa-miR-93-5p, hsa-miR-548bb-5p, hsa-miR-762, hsa-miR-3125, hsa-miR-4644, hsa-miR-30c-2-3p, hsa-miR-6857-5p, hsa-miR-4723-5p, hsa-miR-106a-5p, hsa-miR-4668-3p, hsa-miR-4488, hsa-miR-6849-3p, hsa-miR-511-3p, hsa-miR-5011-5p,
hsa-miR-500a-5p, hsa-miR-3935, hsa-miR-377-3p, hsa-miR-627-3p, hsa-miR-6827-5p, hsa-miR-760, hsa-miR-3189-5p, hsa-miR-329-3p, hsa-miR-4704-3p, hsa-miR-1283, hsa-miR-206, hsa-miR-552-3p, hsa-miR-548h-5p, hsa-miR-6502-3p, hsa-miR-4668-5p, hsa-miR-4476, hsa-miR-4498, hsa-miR-6132, hsa-miR-4297, hsa-miR-5001-5p, hsa-miR-3662, hsa-miR-497-5p, hsa-miR-4690-3p, hsa-miR-548ay-5p, hsa-miR-6846-5p,
hsa-miR-6803-5p, hsa-miR-6795-3p, hsa-miR-548c-3p, hsa-miR-1237-5p, hsa-miR-577, hsa-miR-4467, hsa-miR-1-3p, hsa-miR-3613-3p, hsa-miR-6820-5p, hsa-miR-376a-2-5p, hsa-miR-4270

microRNA set: protein heterotetramerization (GO:0051290)
